# SLC50A1

Organism: Homo sapiens
Source: miEAA, NPInter mature

microRNAs (15):
- hsa-miR-124-3p
- hsa-miR-155-3p
- hsa-miR-190a-5p
- hsa-miR-190b-5p
- hsa-miR-216a-3p
- hsa-miR-216b-5p
- hsa-miR-25-3p
- hsa-miR-3129-5p
- hsa-miR-331-3p
- hsa-miR-34a-3p
- hsa-miR-34c-5p
- hsa-miR-363-5p
- hsa-miR-367-3p
- hsa-miR-449a
- hsa-miR-449b-3p
